acetaldehyde dehydrogenase (NAD+) activity
Homo sapiens, Gene Ontology annotations

Catalysis of the reaction: acetaldehyde + NAD+ + H2O = acetate + NADH + 2 H+.

Identifier: GO:0140087
Parent terms: is a aldehyde dehydrogenase (NAD+) activity
Aspect: molecular function
Evidence codes: EXP inferred from experiment; IDA direct assay; IEA electronic annotation; IMP mutant phenotype

Genes annotated directly (4):
- ALDH1A1 (aldehyde dehydrogenase 1 family member A1): enables, EXP PMID:19296407; IEA
- ALDH1B1 (aldehyde dehydrogenase 1 family member B1): enables, IDA PMID:20616185; IDA PMID:35788181; IEA
- ALDH2 (aldehyde dehydrogenase 2 family member): enables, IDA PMID:19506075; IMP (part of cellular detoxification of aldehyde) PMID:39075523; IEA
- ALDH9A1 (aldehyde dehydrogenase 9 family member A1): enables, EXP PMID:1799975; IEA
